Organism: Homo sapiens
Source: TFLink, small-scale evidence

Targets (31):
- COL1A1 (collagen type I alpha 1 chain): inferred by curator [TRRUST]; PMID 16439692, 29087512
- COL1A2 (collagen type I alpha 2 chain): inferred by curator [TRRUST]; PMID 16439692, 29087512, 15247294
- CREBBP (CREB binding lysine acetyltransferase): inferred by curator [TRRUST]; PMID 9858618, 29087512
- FASLG (Fas ligand): inferred by curator [TRRUST]; PMID 29087512, 14563113
- HLA-A (major histocompatibility complex, class I, A): chromatin immunoprecipitation assay, inferred by curator [GTRD, TRRUST]; PMID 29087512, 27924024, 10329350
- HLA-B (major histocompatibility complex, class I, B): chromatin immunoprecipitation assay, inferred by curator [GTRD, TRRUST]; PMID 11053628, 29087512, 27924024
- HLA-C (major histocompatibility complex, class I, C): chromatin immunoprecipitation assay, inferred by curator [GTRD, TRRUST]; PMID 11053628, 29087512, 27924024
- HLA-DMA (major histocompatibility complex, class II, DM alpha): chromatin immunoprecipitation assay, inferred by curator [GTRD, TRRUST]; PMID 7495736, 9300700, 29087512, 27924024
- HLA-DMB (major histocompatibility complex, class II, DM beta): chromatin immunoprecipitation assay, inferred by curator [GTRD, TRRUST]; PMID 9300700, 7495736, 27924024, 11332992, 11889043, 29087512 and 1 more
- HLA-DOA (major histocompatibility complex, class II, DO alpha): chromatin immunoprecipitation assay, inferred by curator [GTRD, TRRUST]; PMID 29087512, 27924024, 11823510
- HLA-DOB (major histocompatibility complex, class II, DO beta): chromatin immunoprecipitation assay, inferred by curator [GTRD, TRRUST]; PMID 29087512, 27924024, 11823510
- HLA-DPB1 (major histocompatibility complex, class II, DP beta 1): chromatin immunoprecipitation assay, inferred by curator [GTRD, TRRUST]; PMID 11889043, 29087512, 27924024
- HLA-DQB1 (major histocompatibility complex, class II, DQ beta 1): inferred by curator [TRRUST]; PMID 29087512, 11332992
- HLA-DRA (major histocompatibility complex, class II, DR alpha): chromatin immunoprecipitation assay, inferred by curator [GTRD, TRRUST]; PMID 11429551, 10886240, 9300692, 27924024, 11889043, 29087512 and 1 more
- HLA-DRB1 (major histocompatibility complex, class II, DR beta 1): chromatin immunoprecipitation assay, inferred by curator [GTRD, TRRUST]; PMID 10886240, 29087512, 27924024
- HLA-DRB3 (major histocompatibility complex, class II, DR beta 3): inferred by curator [TRRUST]; PMID 10886240, 29087512
- HLA-DRB4 (major histocompatibility complex, class II, DR beta 4): inferred by curator [TRRUST]; PMID 10886240, 29087512
- HLA-DRB5 (major histocompatibility complex, class II, DR beta 5): chromatin immunoprecipitation assay, inferred by curator [GTRD, TRRUST]; PMID 10886240, 29087512, 27924024
- HLA-F (major histocompatibility complex, class I, F): chromatin immunoprecipitation assay, inferred by curator [GTRD, TRRUST]; PMID 11137213, 29087512, 27924024
- HLA-G (major histocompatibility complex, class I, G): inferred by curator [TRRUST]; PMID 11137218, 29087512
- IL4 (interleukin 4): inferred by curator [TRRUST]; PMID 10946277, 29087512, 17645498
- IRF1 (interferon regulatory factor 1): inferred by curator [TRRUST]; PMID 15950283, 29087512, 12052885
- IRF2 (interferon regulatory factor 2): inferred by curator [TRRUST]; PMID 29087512, 15950283
- MMP9 (matrix metallopeptidase 9): inferred by curator [TRRUST]; PMID 15247301, 29087512
- PLXNA1 (plexin A1): inferred by curator [TRRUST]; PMID 15814328, 29087512
- PSMC5 (proteasome 26S subunit, ATPase 5): chromatin immunoprecipitation assay, inferred by curator [GTRD, TRRUST]; PMID 27924024, 29087512, 22771340
- RAB4B (RAB4B, member RAS oncogene family): chromatin immunoprecipitation assay, inferred by curator [GTRD, ReMap, TRRUST]; PMID 17175541, 29087512, 29126285, 27924024
- S100A4 (S100 calcium binding protein A4): inferred by curator [TRRUST]; PMID 17143014, 29087512
- SIRT1 (sirtuin 1): chromatin immunoprecipitation assay, inferred by curator [GTRD, TRRUST]; PMID 29087512, 22064865, 27924024
- SLC26A3 (solute carrier family 26 member 3): inferred by curator [TRRUST]; PMID 9300700, 29087512
- STAT1 (signal transducer and activator of transcription 1): inferred by curator [TRRUST]; PMID 29087512, 12052885

Transcription factor: CIITA (class II major histocompatibility complex transactivator)
